Organism: Schizosaccharomyces pombe
Source: Gene Ontology annotations
Aspect: cellular component
Evidence codes: IDA direct assay

Genes annotated directly (6):
- mtl1 (exosome RNA helicase subunit Mtl1): part of, IDA PMID:24210919; IDA PMID:24713849
- red1 (protein Red1): part of, IDA PMID:24210919; IDA PMID:24713849
- iss10 (protein Iss10): part of, IDA PMID:24713849
- pir2 (C2H2-type zinc finger domain-containing protein): part of, IDA PMID:24713849
- rmn1: part of, IDA PMID:24713849
- red5 (zinc finger CCCH domain-containing protein): part of, IDA PMID:24713849

GO term: MTREC complex
Protein complex formed by an RNA binding protein Red1, an RNA helicase Mtl1, Red5, Rmn1, Iss10/Pir1, and Ars2/Pir2. This complex is required for the recruitment of the nuclear exosome to Mmi1 nuclear focus. It is likely related to the human CBCN complex. This complex is also known as RNA silencing (NURS) complex.
Identifier: GO:1990477
Synonyms: Mtl1-Red1 core complex; NURS complex; PAXT complex
Parent terms: is a nuclear protein-containing complex
